Organism: Homo sapiens
Source: DGIdb

Targets (5):
- KAT5 (lysine acetyltransferase 5): inhibitor; GuideToPharmacology
- KAT6A (lysine acetyltransferase 6A): inhibitor; GuideToPharmacology
- KAT6B (lysine acetyltransferase 6B): inhibitor; GuideToPharmacology
- KAT7 (lysine acetyltransferase 7): inhibitor; GuideToPharmacology
- KAT8 (lysine acetyltransferase 8): inhibitor; GuideToPharmacology

Compound: PF-9363
